Organism: Homo sapiens
Source: Rat Genome Database disease ontology annotations
Evidence codes: IAGP association of genotype and phenotype

Genes annotated directly (1):
- GTF2H5 (general transcription factor IIH subunit 5): IAGP from ClinVar; IAGP from OMIM; IAGP from ClinVar PMID:15220921; 1 more

Disease: photosensitive trichothiodystrophy 3
A photosensitive trichothiodystrophy that has material basis in homozygous or compound heterozygous mutation in the GTF2H5 gene on chromosome 6q25.3.
Identifier: DOID:0111871
Synonyms: trichothiodystrophy, complementation group A; TTD3; TTDA
Parent terms: is a autosomal recessive disease; is a photosensitive trichothiodystrophy
